Organism: Mus musculus
Source: miEAA, miRBase Seed family mature

microRNAs (1):
- mmu-miR-7077-5p

microRNA set: GCCAAGG
